# M.vla

Organism: Caenorhabditis elegans
Source: Alliance of Genome Resources curated wild-type expression

post-embryonic cell of pedigree M.vla

Genes expressed here (3):
- fozi-1 (Formin-homology and zinc finger domains protein 1): (Nematoda Life Stage, immunohistochemistry) PMID:17138663
- hlh-8 (Twist-related protein): (Nematoda Life Stage, in situ reporter) PMID:9716413; (Nematoda Life Stage, immunohistochemistry) PMID:9716413
- mls-2 (Homeobox protein mls-2): (Nematoda Life Stage, immunohistochemistry) PMID:16107479

Identifier: WBbt:0007179
Parent terms: is a post-embryonic cell
